Organism: Rattus norvegicus
Source: Rat Genome Database disease ontology annotations
Evidence codes: ISO sequence orthology

Genes annotated directly (20):
- Ror2 (receptor tyrosine kinase-like orphan receptor 2): ISO from CTD PMID:39428718
- Mir873 (microRNA 873): ISO from CTD PMID:30654191
- Ccl2 (C-C motif chemokine ligand 2): ISO from CTD PMID:32512068
- Tlr9 (toll-like receptor 9): ISO from CTD PMID:24273604
- Lrp6 (LDL receptor related protein 6): ISO from CTD PMID:24552774
- Chek2 (checkpoint kinase 2): ISO from ClinVar PMID:26328243
- Rad51 (RAD51 recombinase): ISO from CTD PMID:34998818
- Chd4 (chromodomain helicase DNA binding protein 4): exacerbates, ISO PMID:29305962
- Prmt5 (protein arginine methyltransferase 5): ISO from CTD PMID:30957988
- Rnf180 (ring finger protein 180): ISO from CTD PMID:34998818
- Kifc1 (kinesin family member C1): ISO from CTD PMID:26177331
- Cdk4 (cyclin-dependent kinase 4): ISO from CTD PMID:33727089
- Cdk6 (cyclin-dependent kinase 6): ISO from CTD PMID:33727089
- Yap1 (Yes1 associated transcriptional regulator): ISO from CTD PMID:30703373
- Cdk2 (cyclin dependent kinase 2): ISO from CTD PMID:33727089
- E2f6 (E2F transcription factor 6): ISO from CTD PMID:35225430
- Brca1 (BRCA1, DNA repair associated): ISO from ClinVar PMID:25741868
- Cdt1 (chromatin licensing and DNA replication factor 1): ISO from CTD PMID:35048507
- Slc2a9 (solute carrier family 2 member 9): ISO from ClinVar PMID:25741868
- Kras (KRAS proto-oncogene, GTPase): ISO from CTD PMID:30654191

Genes annotated directly: ISO from ClinVar (4):
- Mre11 (MRE11 double strand break repair nuclease)
- Loxl2 (lysyl oxidase-like 2)
- Cdc20b (cell division cycle 20B)
- Ca9 (carbonic anhydrase 9)

Disease: Triple Negative Breast Neoplasms
Breast neoplasms that do not express ESTROGEN RECEPTORS; PROGESTERONE RECEPTORS; and do not overexpress the NEU RECEPTOR/HER-2 PROTO-ONCOGENE PROTEIN.
Identifier: DOID:9006728
Synonyms: ER Negative PR Negative HER2 Negative Breast Cancer; ER negative PR negative HER2 negative breast neoplasms; Triple Negative Breast Cancer; Triple-Negative Breast Cancers; triple negative breast neoplasm
Parent terms: is a Breast Neoplasms
